rno-miR-21
Rattus norvegicus, miRecords validated targets

Validated targets (8):
- Cxcl3 (C-X-C motif chemokine ligand 3): PMID 20553627
- Faslg (Fas ligand): PMID 20840605
- Nqo1 (NAD(P)H quinone dehydrogenase 1): PMID 20553627
- Pdcd4 (programmed cell death 4): PMID 19706597
- Pdpn (podoplanin): PMID 20553627
- Pten (phosphatase and tensin homolog): PMID 19167416
- Rad23b (RAD23 nucleotide excision repair protein B): PMID 20553627
- Tagln (transgelin): PMID 18258830
